Relations of Homo sapiens CFI in MSigDB transcription factor motif sets, through Pathway Commons

CFI has its expression controlled by HNF1A; HNF4A; NF1; PITX2; ZNF384.